# Cytoskeleton

Organism: Homo sapiens
Source: Harmonizome dataset COMPARTMENTS Curated Protein Localization Evidence Scores 2025
Set type: cellular component
Association: protein-cellular component associations by integrating evidence from manual literature curation
Measurement: association by literature curation

Any of the various filamentous elements that form the internal framework of cells, and typically remain after treatment of the cells with mild detergent to remove membrane constituents and soluble components of the cytoplasm. The term embraces intermediate filaments, microfilaments, microtubules, the microtrabecular lattice, and other structures characterized by a polymeric filamentous nature and long-range order within the cell. The various elements of the cytoskeleton not only serve in the maintenance of cellular shape but also have roles in other cellular functions, including cellular movement, cell division, endocytosis, and movement of organelles. (Gene Ontology, GO_0005856)

Genes (1000):
CADPS2, PRKAR2A, PRKAR2B, CALM2, CALM3, CALM1, DLGAP2, LRRC26, BEX4, PLA2G3, CCDC78, MAP10, CCP110, PCNA, PACRG, SKA2, MPHOSPH9, ZW10, TNNT1, XRCC2, CLMP, RIPK2, SRCIN1, MMS19, ABLIM2,
RAB6C, SPDL1, POC1A, POC1B, MARK2, STOM, ANAPC5, ANAPC7, EEF1A1, RIBC2, PFN2, NUP62, SSX2IP, DCXR, SPAST, KRIT1, DYNLT3, NCKAP5L, ANKRD53, ZC3H12A, SLC4A1, RAN, IST1, HERC2, TBCCD1,
MAP6, PTPN23, DAAM1, MTPN, MAD2L2, MAD2L1, TTC17, TTC12, TTC19, OBSL1, CATIP, KIAA1217, TGFB1I1, RMDN3, RMDN1, CEP112, CCDC77, MYADM, PINX1, MAPK3, PLEKHN1, ALMS1, SKI, LIMCH1, DENND2A,
PHF1, CCDC22, TRIM55, TRIM54, PROSER3, CBX3, CBX1, ERCC2, B9D1, CKAP4, BCL2L1, ABL1, ABL2, HNRNPU, HNRNPC, SPATA7, ARL2BP, TMEM67, JAKMIP1, CCAR2, AMOTL2, CYP2A6, DCLK2, HSPA1B, HSPA1A,
CLTCL1, CNOT12, MAPKBP1, MPLKIP, ACTC1, S100A12, KLHL5, KLHL2, KLHL1, SYNE1, DAPK3, DAPK1, RPGRIP1L, POF1B, HDAC3, MAP3K11, IKBKG, ODF2L, DHX9, CLIC5, SBDS, RRP7A, ATAT1, ARHGAP24, PRKACB,
ALPK1, ALPK3, LRRC45, LRRC49, CNTROB, LMNA, KRT4, BAIAP2, CCDC57, RNF19A, CCSAP, CCDC8, NFS1, SIPA1L3, HSF1, MTCL2, PTPN3, HSPB1, PMEPA1, TMSB10, RAP1GAP2, PEAK1, AKAP11, MAPK15, LPXN,
TBCK, ALOX15B, ACKR2, GPER1, ARHGEF2, MAEA, STOX1, BOD1, CEP76, CEP78, STARD9, USP33, PIN4, CCDC28B, GSK3B, HECW2, CDC42SE2, CDC42SE1, RADIL, TESK1, ITPKA, ITPKB, CIAO1, PARP4, LIMK2,
REEP2, TSKS, FER, FES, DLG1, RCC2, BIN2, CIB2, CIB1, FLCN, CDC25B, PPP1R35, INPP5E, SASS6, PGM5, CDC27, CEP95, ZFYVE19, SCLT1, PFN1, SYMPK, PXDN, LANCL2, SCTR, DCAF12,
WRN, KLHL21, AFG2B, PSEN2, PSEN1, MKS1, SNX10, STAG2, GIT1, CEP44, CEP41, TPR, TP53, SRPRB, MASTL, TLN2, LCK, FAM161A, FAM161B, SGCD, DGKQ, BLOC1S2, EXOC4, CENPF, SSH1,
CENPV, DCLRE1B, ZNF804A, UPP2, SPAG8, GEN1, TPPP, MPP2, FAM110A, SNTG2, CORO2B, MAP2K2, IFT122, CEP55, CEP126, EVI5, RASSF1, RASSF3, CHD4, ARPC4-TTLL3, ZFYVE26, CDK10, HLA-DRB1, KRT71, PARD6A,
STOML2, FBLIM1, ACTR3, ACTR2, S100A9, GMNN, NUDT19, BRCA1, BRCA2, CCDC38, UVRAG, SMC1A, PDE4DIP, LATS1, CBY1, MAD1L1, TTLL6, FERMT1, PKN1, MTA1, DZIP1L, PPP2R3C, CEP97, TMEM214, TOR1A,
CCT6A, KAT5, CTDP1, FSCN1, TLK2, USP50, ATF5, BUB1B, SNPH, BIRC6, MNS1, HAUS6, HAUS4, HAUS5, HAUS2, SDCBP, FAM184A, RITA1, CCDC85B, SNTB2, CORO1B, CORO1C, CORO1A, MID2, WASF3,
POC5, GYPC, CCT2, CCT7, CCT4, CCT5, CTNNB1, WNK1, SNX4, SLC30A9, EML3, EML1, MSN, DNALI1, CDC42, CFAP20, RABL2B, TCP1, SLC16A1, TTL, DCUN1D5, NCOR1, TEC, ALS2, DCDC1,
INTU, NME7, SPICE1, CCDC61, CCDC69, UMOD, ATXN7, KPTN, TRPC4, NOD2, TCHH, CEP295, TNNT3, PDLIM4, PDLIM1, PKP4, LYST, TNNI2, GAN, NANOS3, ANKRD26, RHOF, CHAMP1, ACTG2, ZNF207,
NPPC, NPM1, SERP1, AKAP14, MAP9, AJUBA, USP20, ARHGEF7, JTB, RACGAP1, ECT2, FNBP1, WIPI1, DTL, MVP, RBBP6, DNM2, DNM1L, CCDC116, CCDC117, CCDC112, CETN2, CETN1, DZANK1, CDK5RAP3,
CEP104, TCP11L1, TAOK2, ARHGDIB, ARHGDIA, CDC16, AHNAK, VPS4A, VPS4B, LSM14A, OR2A4, EFHB, PPP2R5A, CCIN, GNAI2, GNAI3, IFIT5, CCDC15, CCDC18, TRIM63, KIZ, MAD2L1BP, PPP4C, TBL1X, NUBP2,
SH3PXD2A, CUL7, CUL3, ANXA11, NR1I3, MIB1, SCYL1, CDK1, CDK6, NINL, ILK, RABEP2, TBL1XR1, BRSK2, PLEKHA7, ANLN, BCL10, MYH14, PPP2R1A, SNCA, SSNA1, LZTS2, CRACR2A, MTSS1, DLC1,
CABYR, CEP135, CHEK1, PPP2CA, ERCC6L2, TEX9, HID1, DDX11, TRIP10, PLEK2, CCDC102B, SMC3, ARL8B, ARL8A, CDKL5, FAM107A, MVB12A, CSAG1, DDX3X, TBC1D7, AMOT, TRIOBP, PKHD1, SPATC1, UNC119,
CCHCR1, TNIK, RAB34, ARMC9, HSPA6, CEP89, PROC, CYLC1, ENKUR, SLC25A5, RPS3, NEBL, SLC2A1, TBC1D30, TBC1D31, KRT82, KRT84, STMN1, DNAAF1, ACTA2, RTTN, RAD18, TNNC2, TPT1, BCCIP,
CAPN6, POLG2, NCKIPSD, GBP1, SPOUT1, SGO1, CIAO2B, H2AX, CENATAC, DCAF1, ECPAS, CARMIL2, RTRAF, GRAMD2B, SELENOS, FYB1, RIPOR2, ENTR1, CFAP410, HASPIN, TENT5C, RIGI, CFAP77, CFAP210, CPLANE2,
MATCAP1, ODAD2, CFAP161, AFG2A, DRC3, CIMIP2C, CFAP144, CIRSR, CIMIP2B, AAAS, DLGAP5, CHMP7, CHMP5, HOXA13, CCDC178, CCDC170, PSMB4, CHMP4B, CHMP4C, IFT81, IFT88, DRC1, SORBS2, PLA2G6, MAP1S,
ADAM17, DYNC1I1, SKA1, SKA3, TM4SF19, ADCY5, EXD2, EZR, KLHL17, RAPGEF6, IFT43, WDR11, USP9X, TUBA1B, CHMP6, LRRC25, CFAP126, CYTH4, CDH26, CEP120, CDK2AP2, NCOA5, DAW1, FANCE, B9D2,
CTSC, CRHBP, FERMT3, HNMT, NTN1, NUDC, UBL4A, SYNPO2, TAPT1, BASP1, ROCK1, GFRAL, LRRC7, EPHA3, ARL6, DCTN3, DCTN1, KNTC1, ITGB6, CFAP61, AHI1, SPEF2, MAPT, MSRA, MAPKAPK2,
RMDN2, MTUS1, MTUS2, DST, SEC14L2, NIT2, MAPK1, CCDC181, DDHD2, RIC8B, CHMP1A, DRD4, APBB3, SARM1, CTTNBP2NL, POU6F1, ITSN2, MEFV, SLAIN2, TADA3, NPFFR2, POLR3H, BRWD1, HOOK2, PRKD2,
KLHL41, RARA, TTI2, STK38L, CXCR2, CEP250, DSN1, PAWR, SAP30BP, CEP350, YEATS2, SYN1, DDX60, NLRC5, RGS14, MZT2A, MZT2B, SWAP70, SMAD7, TCEA2, LEO1, PNN, DMD, DNAJB13, ARHGAP21,
IL4R, GTF2F2, CSNK1A1, MYF6, BIN1, RND1, LLGL1, KRT5, CHMP2B, CHMP2A, ZNF365, PYCARD, ODAM, TTBK2, KLHL27, AXL, CCDC88B, MPZL2, NHERF1, LAD1, CLK3, ONECUT2, CTNS, ZMYND10, FNIP2,
ATXN10, USO1, TBCD, TBCA, LRRFIP1, RHBG, RAB8A, CEP72, CSPP1, USP32, SHMT2, VCAM1, TFDP2, BCAS3, CD86, PPL, PIK3R4, ANKRD7, PLEKHH2, EVC, SVIL, PTPN7, ENKD1, SLC34A1, TEX35,
RAB28, VPS37A, PPP1R12A, KCTD1, MMP14, DNAH5, CKAP2L, CALD1, DTNBP1, FLNB, DCAF13, TRMT10A, HMMR, KLHL20, KLHL22, ZNF397, NUDT21, GLE1, KIF11, NLRP3, CORIN, PXK, UPF3B, DBH, FILIP1,
AXIN2, ACADS, KAT2B, KAT2A, PIEZO2, PIEZO1, TRAF5, HOXB4, CTAG2, EFR3B, FLT1, PPP4R2, DZIP1, CD180, RNASE7, NUMA1, DGKH, IQCB1, EXOC7, ANK1, CENPE, CENPU, CENPQ, RPP25, MYO9B,
STAP1, RBM39, ANG, SPAG9, P4HB, SPAG5, CFAP53, GABARAP, EVPL, ABCA2, HARBI1, INTS6, MYL5, MYL2, MYL9, MPP4, GYS2, SPPL2B, MLF1, RSPH3, RSPH1, UXT, UTRN, RNF138, CEP57,
TAX1BP3, SMAD4, RASSF7, DBN1, CAMSAP2, CDK16, HYPK, PTK2, ATG16L1, NAA11, GPAA1, TPX2, MISP, ACTR8, RUVBL2, NUDCD2, NUDCD3, PLK1, PLK4, PCGF5, DTNA, LATS2, HEPACAM2, SAXO6, WDR90,
CR1, CSNK1D, ZWILCH, ACTL7A, GAPDH, FSCN3, FSCN2, PLAG1, TACC3, KNSTRN, RAPSN, BIRC7, TRAT1, HAUS1, SCAF1, TMEM63B, ARSJ, CEP19, FBXO5, WASF1, SHTN1, SHCBP1L, SIRT2, FSD1, MFAP1,
OFD1, SNAP25, SNAP29, CCT8, CCT3, EML4, TUBB6, TUBB3, APEX1, ESRRA, LRPPRC, RNF103-CHMP3, DDR2, CRMP1, TUBB4B, TUBB4A, NME5, NME3, ATG14, FRMD8, CCDC68, ZBTB49, NF2, LASP1, LIMA1,
TCHP, HORMAD2, TNKS, RTN2, PKP1, FOXA3, EHD2, DIS3L, THAP6, ARPC1B, ARPC1A, ANKRD23, KALRN, RHOQ, INPPL1, CEP63, FBXL7, NEK1, RP1L1, NUAK1, KEAP1, SLC6A4, NEXN, PLEC, ZNF12,
NFE2L2, CFAP70, PLEKHG6, LRGUK, LHCGR, AKAP9, ATM, DPF2, MICAL2, HINT1, E2F1, RLBP1, MPRIP, CHORDC1, CDC6, GNAI1, IFT20, WDR35, CCDC14, CCDC13, RAB11A, PPP1R42, CHODL, WASL, BBS9,
BBS2, BBS4, PIK3C3, RAB11FIP3, RAB11FIP5, CLIP2, ACTA1, SH3PXD2B, SMARCA2, OLA1, NR1I2, HOXC8, ATP12A, ING4, AMPH, HAP1, CDK2, PRKCI, PRKCE, PRKCQ, PHLPP2, CCDC92, DTX4, BRSK1, RSPH14,
CAPRIN2, CFAP43, LSP1, MYOT, CCDC120, TUBB2B, TOPBP1, CTNNBL1, BARX2, SAA2, CEP131, ZYX, HSDL1, ARPC3, ARPC2, ARPC5, IL1RN, PACSIN2, TOX4, CCDC42, CCDC40, CDKL2, IQGAP1, IQGAP2, TUBA4A,
GPSM2, CCDC66, DYSF, TAF1A, MAGI2, TSPAN5, RAB3D, HSPA2, CEP85, TTR, NDC80, VASP, SLC25A2, ATG7, SLC1A4, SLC1A6, RSPH4A, PKD2L1, AKNA, JADE1, STX1B, TSEN2, DPP9, CEP164, HTRA2,
MYH9, UBN1, CAPN7, CAPN2, CLDN11, AK5, GPX2, PARVB, PARVA, ROPN1L, CEP162, ALDOB, ZNF74, FZR1, SELE, WAPL, PCLAF, CFAP251, SGF29, PYCR3, JPT1, ODAD1, MARCHF7, H1-0, STN1,
SLF1, SHLD2, TEDC1, TEDC2, MYL11, BBOF1, EEF1AKMT3, CILK1, TRAPPC14, DYNC2I1, DYNLT2B, BICDL1, ODAD4, CABCOCO1, CEP20, FLACC1, CFAP100, NEXMIF, CFAP91, CFAP73, SAXO4, CPAP, CIMIP2A, DRC9, DRC4

Link: http://amigo.geneontology.org/amigo/term/GO:0005856
